giant axonal neuropathy 1
Homo sapiens, Rat Genome Database disease ontology annotations

An axonal neuopathy that is characterized by progressive motor and sensitive peripheral, central nervous system neuropathy, with axonal loss and giant axonal swellings filled with neurofilaments, and has material basis in autosomal recessive inheritance of homozygous or compound heterozygous mutation in the gigaxonin (GAN) gene on chromosome 16q23.

Identifier: DOID:0090068
Synonyms: GAN1; giant axonal neuropathy 1 (GAN1); giant axonal neuropathy 1, autosomal recessive; giant axonal neuropathy, autosomal recessive
Parent terms: is a autosomal recessive disease; is a Giant Axonal Neuropathy
Evidence codes: IAGP association of genotype and phenotype; ISS sequence or structural similarity

Genes annotated directly (1):
- GAN (gigaxonin): IAGP from ClinVar; IAGP from OMIM; IAGP from ClinVar PMID:11062483; 13 more
